embryonic skeletal system morphogenesis
Canis lupus familiaris, Gene Ontology annotations

The process in which the anatomical structures of the skeleton are generated and organized during the embryonic phase.

Identifier: GO:0048704
Synonyms: embryonic skeletal morphogenesis
Parent terms: is a embryonic organ morphogenesis; is a skeletal system morphogenesis; part of embryonic skeletal system development
Child terms with annotated genes: embryonic cranial skeleton morphogenesis (8); embryonic skeletal joint morphogenesis (4)
Aspect: biological process
Evidence codes: IBA biological aspect of ancestor; IEA electronic annotation

Genes annotated directly: involved in, IEA (5):
- DSCAML1 (DS cell adhesion molecule like 1)
- DYNC2I1 (dynein 2 intermediate chain 1)
- HOXB3 (homeobox B3)
- HOXC5 (homeobox C5)
- SOX11 (SRY-box transcription factor 11)

Genes annotated directly: involved in, IBA; IEA (11):
- A0A8I3NZU7
- ALX1 (ALX homeobox 1)
- HOXA3 (homeobox A3)
- HOXA4 (homeobox A4)
- HOXA9 (homeobox A9)
- HOXB4 (homeobox B4)
- HOXB9 (homeobox B9)
- HOXC4 (homeobox C4)
- HOXD3 (homeobox D3)
- HOXD4 (homeobox D4)
- HOXD9 (homeobox D9)

Further genes annotated to more specific terms (12):
CTNNB1 EIF4A3 HOXA1 HOXC11 LHX1 MTHFD1L NIPBL NOG OSR1 PDGFRA TGFBR2 TWIST1
